RBM25 (RNA binding motif protein 25) (part 5 of 6)
Homo sapiens, GTRD 20.06

Method: at least one ChIP-seq meta-cluster of the factor in the promoter, -1000 to +100 bp from the transcription start site

Bound genes, continued:
NBPF3, NBR1, NBR2, NCAM1, NCAM1-AS2, NCAM2, NCAN, NCAPD2, NCAPD3, NCAPG, NCAPG2, NCAPH2, NCBP1, NCBP2, NCBP2AS2, NCBP3, NCDN, NCEH1, NCF4, NCK1, NCK1-DT, NCK2, NCKAP1, NCKAP1L, NCKAP5L,
NCKIPSD, NCLN, NCOA1, NCOA2, NCOA3, NCOA4, NCOA5, NCOA6, NCOA7, NCOR1, NCOR2, NCR3LG1, NCS1, NDE1, NDEL1, NDFIP2, NDFIP2-AS1, NDOR1, NDRG1, NDRG3, NDRG4, NDST1, NDST2, NDST4, NDUFA10,
NDUFA11, NDUFA12, NDUFA2, NDUFA3, NDUFA5, NDUFA5P3, NDUFA6, NDUFA6-DT, NDUFA7, NDUFA8, NDUFA9, NDUFAB1, NDUFAF1, NDUFAF2, NDUFAF2P1, NDUFAF3, NDUFAF4, NDUFAF5, NDUFAF6, NDUFAF7, NDUFAF8, NDUFB10, NDUFB11, NDUFB2, NDUFB3,
NDUFB4, NDUFB5, NDUFB6, NDUFB7, NDUFB9, NDUFC1, NDUFC2, NDUFC2-KCTD14, NDUFS2, NDUFS4, NDUFS5, NDUFS6, NDUFS7, NDUFS8, NDUFV1, NDUFV1-DT, NDUFV2, NDUFV2-AS1, NDUFV3, NEAT1, NECAB2, NECAB3, NECAP1, NECAP2, NECTIN1,
NECTIN2, NECTIN3, NECTIN4, NEDD1, NEDD4L, NEDD9, NEGR1, NEIL1, NEIL2, NEIL3, NEK1, NEK10, NEK2, NEK2-DT, NEK3, NEK4, NEK5, NEK6, NEK7, NELFA, NELFB, NELFCD, NELFE, NEMF, NEMP1,
NEMP2, NEMP2-DT, NEPRO-AS1, NES, NET1, NETO2, NEU1, NEU3, NEU4, NEURL1, NEURL1B, NEURL2, NEURL3, NEURL4, NEUROD4, NEUROG1, NEUROG2, NEUROG3, NEXN, NF1, NF2, NFASC, NFAT5, NFATC2, NFATC2IP,
NFATC2IP-AS1, NFATC3, NFATC4, NFE2L1, NFE2L1-DT, NFE2L2, NFIA, NFIB, NFIC, NFIL3, NFIX, NFKB1, NFKB2, NFKBIA, NFKBIB, NFKBID, NFKBIE, NFKBIL1, NFKBIZ, NFYA, NFYB, NFYC, NGDN, NGEF, NGFR,
NGFR-AS1, NGLY1, NGRN, NHERF1, NHERF2, NHLH2, NHLRC2, NHLRC4, NHP2, NHS, NHSL1, NHSL3, NIBAN2, NIBAN3, NICN1, NICOL1, NID1, NID2, NIFK, NIFK-AS1, NIFKP9, NIM1K, NIN, NINJ2, NINL,
NIP7, NIPA1, NIPA2, NIPAL1, NIPAL3, NIPAL4, NIPBL, NIPSNAP1, NIPSNAP2, NISCH, NIT1, NKAIN1, NKAIN2, NKAIN4, NKAP, NKAPD1, NKAPP1, NKD1, NKD2, NKILA, NKIRAS2, NKPD1, NKRF, NKTR, NKX2-1,
NKX2-3, NKX3-1, NKX3-2, NKX6-1, NLE1, NLGN2, NLGN3, NLGN4Y, NLK, NLRC5, NLRP1, NLRP12, NLRP14, NLRP3, NLRP5, NLRP8, NLRX1, NME1, NME1-NME2, NME2, NME3, NME4, NME7, NME9, NMI,
NMNAT1, NMRAL1, NMRK1, NMRK2, NMT1, NMT2, NMU, NMUR1, NMUR2, NNMT, NNT, NOA1, NOC2L, NOC2LP1, NOC3L, NOC4L, NOCT, NOD1, NOD2, NODAL, NOG, NOL10, NOL11, NOL12, NOL3,
NOL4, NOL4L, NOL4L-AS1, NOL4L-DT, NOL6, NOL7, NOL8, NOL9, NOLC1, NOM1, NOMO1, NOMO2, NOMO3, NONO, NOP14, NOP16, NOP53, NOP56, NOP58, NOP9, NOPCHAP1, NOS1, NOS1AP, NOS3, NOSIP,
NOTCH1, NOTCH3, NOTUM, NOVA1, NOVA2, NOX5, NOXA1, NOXO1, NPAS1, NPAS2, NPAT, NPB, NPC1, NPC2, NPDC1, NPEPPS, NPEPPSP1, NPFFR1, NPHP1, NPHP3, NPHP3-AS1, NPHP4, NPHS1, NPIPB2, NPL,
NPLOC4, NPM1, NPM1P50, NPPA-AS1, NPPB, NPPC, NPR1, NPR2, NPRL3, NPTN, NPTX2, NPTXR, NPW, NQO1, NQO1-DT, NQO2, NR0B2, NR1D2, NR1H2, NR1H3, NR1H4, NR2C1, NR2C2, NR2C2AP, NR2E1,
NR2F1, NR2F1-AS1, NR2F2, NR2F2-AS1, NR2F6, NR3C1, NR3C2, NR4A1, NR4A2, NR5A1, NR5A2, NR6A1, NRARP, NRAS, NRAV, NRBF2, NRBP1, NRBP2, NRDC, NRDE2, NREP, NREPP1, NRF1, NRG1, NRGN,
NRIP1, NRIP3, NRIP3-DT, NRL, NRN1, NRN1L, NRP1, NRSN1, NRSN2, NRSN2-AS1, NRTN, NRXN1, NRXN2, NRXN3, NSA2, NSD2, NSD3, NSDHL, NSFL1C, NSG2, NSL1, NSMAF, NSMCE1, NSMCE1-DT, NSMCE3,
NSMCE4A, NSMF, NSRP1, NSUN3, NSUN4, NSUN5, NSUN6, NSUN7, NT5C, NT5C2, NT5C3B, NT5DC2, NT5DC3, NT5DC4, NTAN1, NTAN1P3, NTAQ1, NTF3, NTF4, NTHL1, NTMT1, NTN1, NTN4, NTNG2, NTPCR,
NTRK1, NTRK3, NTSR1, NUAK1, NUAK2, NUB1, NUBP2, NUBPL, NUCB1, NUCB2, NUCKS1, NUCLEOLIN, NUDC, NUDCD1, NUDCD2, NUDCD3, NUDT1, NUDT13, NUDT15, NUDT16, NUDT16-DT, NUDT16L1, NUDT16L2P, NUDT18, NUDT19,
NUDT2, NUDT21, NUDT22, NUDT4, NUDT5, NUDT7, NUDT8, NUDT9, NUF2, NUFIP1, NUFIP2, NUMA1, NUMBL, NUP133, NUP153, NUP155, NUP160, NUP188, NUP210P1, NUP214, NUP37, NUP42, NUP43, NUP50, NUP50-DT,
NUP54, NUP58, NUP62, NUP62CL, NUP88, NUP93, NUP93-DT, NUP98, NUS1, NUSAP1, NUTF2, NUTM1, NUTM2B-AS1, NVL, NXF1, NXN, NXPE3, NXPH1, NXPH3, NXPH4, NXT1, NXT2, NYAP1, NYNRIN, OAF,
OARD1, OAS2, OAS3, OAT, OAZ1, OAZ2, OAZ3, OBSCN-AS1, OBSL1, OC90, OCEL1, OCIAD1, OCLN, OCM, ODAD3, ODAD4, ODAM, ODC1, ODF1, ODF2, ODF2L, OFD1, OGA, OGDHL, OGFOD1,
OGFOD2, OGFOD3, OGFR, OGG1, OGT, OIP5, OIP5-AS1, OLA1, OLFM1, OLFML2A, OLFML3, OLIG1, OLIG2, OLMALINC, OMA1, ONECUT1, ONECUT2, OPA1, OPA3, OPLAH, OPN3, OPRD1, OPRL1, OPTN, OR10H3,
OR10H4, OR13A1, OR13J1, OR1AB1P, OR2A15P, OR2H2, OR2I1, OR4X1, OR51B4, OR51B5, OR52V1P, OR5B21, OR6S1, OR7E101P, OR7E111P, OR9Q2, ORAI1, ORAI2, ORAI3, ORC2, ORC3, ORC5, ORC6, ORM2, ORMDL1,
ORMDL2, ORMDL3, OS9, OSBP, OSBP2, OSBPL10, OSBPL11, OSBPL1A, OSBPL3, OSBPL5, OSBPL6, OSBPL7, OSBPL9, OSCAR, OSCP1, OSER1, OSER1-DT, OSGEP, OSGEPL1, OSGEPL1-AS1, OSGIN1, OSGIN2, OSM, OSR1, OSR2,
OST4, OSTC, OSTF1, OSTM1, OTOA, OTOF, OTOG, OTOP2, OTOR, OTUB1, OTUB2, OTUD1, OTUD3, OTUD5, OTUD6B, OTUD6B-AS1, OTUD7B, OTULIN, OTULIN-DT, OTULINL, OTX1, OVCA2, OVOL3, OVOS2P, OXCT1,
OXLD1, OXNAD1, OXR1, OXSM, OXSR1, OXT, OXTR, P2RX3, P2RX4, P2RX5, P2RX5-TAX1BP3, P2RX6, P2RY11, P2RY13, P2RY2, P2RY6, P2RY8, P3H1, P3H3, P3H4, P4HA2, P4HA2-AS1, P4HB, P4HTM, PA2G4,
PAAF1, PABIR1, PABIR2, PABPC1, PABPC1L, PABPC4, PABPN1, PACC1, PACRG, PACRG-AS1, PACRGL, PACS1, PACS2, PACSIN1, PACSIN2, PACSIN3, PADI2, PADI4, PAF1, PAFAH1B1, PAFAH1B3, PAFAH2, PAH, PAICS, PAIP1,
PAIP2, PAIP2B, PAK1IP1, PAK2, PAK4, PAK5, PALB2, PALD1, PALLD, PALM, PALM3, PALMD, PALS1, PAM16, PAMR1, PAN2, PAN3, PANK1, PANK2, PANK3, PANO1, PANX1, PAOX, PAPLN, PAPOLA,
PAPOLG, PAPPA, PAPPA-AS1, PAQR3, PAQR4, PAQR6, PAQR7, PAQR8, PAQR9, PAQR9-AS1, PARAIL, PARD3, PARD3B, PARD6A, PARD6B, PARD6G, PARGP1, PARK7, PARM1, PARN, PARP1, PARP10, PARP11, PARP12, PARP15,
PARP16, PARP2, PARP3, PARP6, PARP8, PARPBP, PARS2, PARVB, PASK, PATJ, PATL1, PATL1-DT, PATL2, PATZ1, PAWR, PAX3, PAX5, PAX6, PAX8, PAX9, PAXBP1, PAXIP1, PAXIP1-DT, PBK, PBLD,
PBRM1, PBX1, PBX2, PBX3, PBX4, PBXIP1, PC, PCAT7, PCBD1, PCBD2, PCBP1-AS1, PCBP2, PCBP3, PCCA, PCCB, PCDH1, PCDH10, PCDH10-DT, PCDH12, PCDH19, PCDH9, PCDHA8, PCDHB16, PCDHB2, PCDHGB1,
PCDHGB7, PCDHGC3, PCDHGC4, PCED1B, PCF11, PCGF1, PCGF2, PCGF3, PCGF3-AS1, PCGF5, PCID2, PCIF1, PCK1, PCK2, PCLAF, PCM1, PCMT1, PCMTD1, PCMTD2, PCNA, PCNT, PCNX1, PCNX2, PCNX3, PCNX4,
PCNX4-DT, PCP4, PCSK1, PCSK4, PCSK5, PCSK6, PCSK7, PCSK9, PCTP, PCYOX1L, PCYT1A, PCYT1B, PCYT2, PDCD1, PDCD10, PDCD11, PDCD2, PDCD2L, PDCD4, PDCD5, PDCD6, PDCD6IPP2, PDCL, PDCL2P2, PDCL3,
PDCL3P6, PDE11A, PDE1B, PDE2A, PDE2A-AS1, PDE3B, PDE4A, PDE4B, PDE4C, PDE4D, PDE4DIP, PDE5A, PDE6D, PDE6G, PDE7B, PDE7B-AS1, PDE8A, PDE9A, PDF, PDGFA, PDGFB, PDGFC, PDGFRA, PDGFRB, PDHA1,
PDHB, PDHX, PDIA3, PDIA4, PDIA5, PDIA6, PDIK1L, PDK1, PDK2, PDK3, PDK4, PDLIM1, PDLIM1P2, PDLIM1P4, PDLIM2, PDLIM4, PDLIM5, PDLIM7, PDP1, PDP2, PDPK1, PDPN, PDPR, PDPR2P, PDRG1,
PDS5A, PDS5B, PDSS1, PDSS2, PDX1, PDXDC1, PDXDC2P, PDXDC2P-NPIPB14P, PDXK, PDXP, PDXP-DT, PDZD11, PDZD2, PDZD7, PDZD8, PDZK1IP1, PDZRN3, PDZRN3-AS1, PEA15, PEAK1, PEAK3, PEAR1, PEBP1, PECAM1, PECR,
PEDS1, PEDS1-UBE2V1, PEF1, PEG10, PEG3, PELATON, PELI2, PELI3, PELO, PELP1, PELP1-DT, PEMT, PEPD, PER1, PER2, PER3, PERP, PES1, PET100, PET117, PEX1, PEX10, PEX11A, PEX11B, PEX11G,
PEX13, PEX14, PEX16, PEX19, PEX2, PEX3, PEX5, PEX7, PFAS, PFDN1, PFDN2, PFDN4, PFDN5, PFDN6, PFKFB2, PFKFB3, PFKFB3-AS1, PFKFB4, PFKL, PFN1, PFN2, PFN4, PGAM1, PGAM1P5, PGAM5,
PGAP2, PGAP3, PGAP4, PGBD2, PGBD4, PGBD5, PGC, PGCKA1, PGD, PGF, PGGHG, PGK1, PGK2, PGLS, PGLS-DT, PGLYRP1, PGLYRP2, PGLYRP4, PGM1, PGM2, PGM2L1, PGM3, PGP, PGPEP1, PGPEP1L,
PGRMC2, PGS1, PHACTR3, PHACTR4, PHAX, PHB1, PHB2, PHC1, PHC2, PHETA1, PHF1, PHF11, PHF12, PHF13, PHF14, PHF19, PHF20, PHF20L1, PHF21A, PHF21B, PHF23, PHF3, PHF5A, PHF6, PHF7,
PHF8, PHGDH, PHIP, PHKA2, PHKB, PHKG1, PHKG2, PHLDA2, PHLDA3, PHLDB1, PHLDB2, PHLPP1, PHLPP2, PHOSPHO1, PHPT1, PHRF1, PHTF1, PHTF2, PHYH, PHYHD1, PHYHIP, PHYHIPL, PHYKPL, PI4K2A, PI4K2B,
PI4KA, PI4KB, PIANP, PIAS1, PIAS2, PIAS3, PIAS4, PIBF1, PICALM, PICART1, PICK1, PIDD1, PIERCE1, PIERCE2, PIEZO1, PIEZO2, PIF1, PIGA, PIGB, PIGBOS1, PIGF, PIGG, PIGH, PIGK, PIGL,
PIGM, PIGN, PIGP, PIGPP4, PIGQ, PIGS, PIGT, PIGU, PIGV, PIGW, PIGX, PIGZ, PIH1D1, PIH1D2, PIK3AP1, PIK3C2A, PIK3C2B, PIK3C3, PIK3CA, PIK3CA-DT, PIK3CB, PIK3IP1, PIK3R1, PIK3R2, PIK3R3,
PIK3R4, PIK3R5, PIKFYVE, PIM1, PIM2, PIM3, PIMREG, PIN1, PIN1-DT, PIN4, PINK1, PINX1, PIP4K2B, PIP4K2C, PIP4P1, PIP4P2, PIP5K1A, PIP5K1B, PIP5K1C, PIP5KL1, PIPOX, PIR, PISD, PISRT1, PITHD1,
PITPNA, PITPNA-AS1, PITPNB, PITPNC1, PITPNM2, PITPNM3, PITRM1, PITX1, PITX1-AS1, PITX2, PITX3, PIWIL2, PIWIL4, PJA1, PJA2, PJVK, PKD1, PKD1L2, PKD1P6, PKD2, PKD2L2, PKDCC, PKHD1L1, PKIB, PKIG,
PKLR, PKM, PKMYT1, PKN1, PKN2, PKN2-AS1, PKN3, PKNOX1, PKNOX2, PKNOX2-DT, PKP2, PKP3, PKP4, PKP4-AS1, PLA2G10FP, PLA2G10IP, PLA2G12A, PLA2G15, PLA2G1B, PLA2G3, PLA2G4C, PLA2G4C-AS1, PLA2G4D, PLA2G4E, PLA2G4E-AS1,
PLA2G4F, PLA2G6, PLA2R1, PLAAT3, PLAC1, PLAC8, PLAC9, PLAC9P1, PLAG1, PLAGL1, PLAGL2, PLAT, PLAU, PLAUR, PLB1, PLBD2, PLCB2, PLCB4, PLCD1, PLCD3, PLCG1, PLCH1, PLCH2, PLCL1, PLCXD1,
PLCXD2, PLD1, PLD2, PLD3, PLD6, PLEC, PLEKHA2, PLEKHA3, PLEKHA4, PLEKHA5, PLEKHA6, PLEKHA7, PLEKHA8, PLEKHB1, PLEKHB2, PLEKHD1, PLEKHF1, PLEKHF2, PLEKHG1, PLEKHG2, PLEKHG3, PLEKHG4, PLEKHG5, PLEKHH1, PLEKHH2,
PLEKHH3, PLEKHJ1, PLEKHM1, PLEKHM1P1, PLEKHM2, PLEKHM3, PLEKHO1, PLEKHO2, PLGRKT, PLIN1, PLIN2, PLIN3, PLIN4, PLIN5, PLK1, PLK3, PLK4, PLK5, PLLP, PLOD1, PLOD2, PLOD3, PLPBP, PLPP1, PLPP3,
PLPP5, PLPPR1, PLPPR2, PLRG1, PLS1, PLS3, PLS3-AS1, PLSCR3, PLSCR4, PLSCR5, PLTP, PLXDC1, PLXDC2, PLXNA1, PLXNA2, PLXNA3, PLXNB1, PLXNB2, PLXNC1, PLXND1, PM20D1, PMEL, PMEPA1, PMF1, PMF1-BGLAP,
PMFBP1, PML, PMM1, PMP22, PMPCA, PMS1, PMS2, PMS2CL, PMS2P3, PMS2P4, PMVK, PNCK, PNKD, PNKP, PNLIPRP1, PNMA1, PNMT, PNN, PNO1, PNP, PNPLA2, PNPLA3, PNPLA4, PNPLA5, PNPLA6,
PNPLA7, PNPLA8, PNPO, PNPT1, PNRC1, PNRC1-DT, PNRC2, POC1A, POC1B-GALNT4, POC5, PODXL, PODXL2, POFUT1, POFUT2, POFUT3, POFUT4, POGK, POGLUT2, POGLUT3, POGZ, POLA1, POLA2, POLB, POLD1, POLD2,
POLD3, POLD4, POLDIP2, POLDIP3, POLE, POLE2, POLE3, POLE4, POLG, POLG-DT, POLG2, POLH, POLI, POLL, POLM, POLN, POLQ, POLR1A, POLR1B, POLR1C, POLR1E, POLR1G, POLR1H, POLR1HASP, POLR2B,
POLR2C, POLR2D, POLR2E, POLR2F, POLR2F-AS1, POLR2G, POLR2H, POLR2I, POLR2J, POLR2K, POLR2L, POLR2M, POLR3A, POLR3B, POLR3C, POLR3D, POLR3E, POLR3F, POLR3GL, POLR3H, POLR3K, POLRMT, POM121, POM121C, POMGNT1,
POMGNT2, POMK, POMT1, POMT2, POMZP3, PON1, PON2, PON3, POP1, POP4, POP5, POP7, POPDC3, POR, PORCN, PORCN-DT, POT1, POTEF, POU2AF1, POU2F2, POU3F1, POU3F2, POU4F1, POU5F1, POU6F1,
POU6F2, POU6F2-AS1, PPA1, PPA2, PPAN, PPAN-P2RY11, PPARA, PPARD, PPARG, PPARGC1B, PPAT, PPCDC, PPCS, PPDPF, PPEF1, PPFIA1, PPFIA3, PPFIA4, PPFIBP1, PPFIBP2, PPHLN1, PPIA, PPIAP45, PPIAP46, PPIAP51,
PPIAP68, PPIB, PPID, PPIE, PPIF, PPIG, PPIH, PPIL1, PPIL3, PPIL4, PPIL6, PPM1A, PPM1B, PPM1D, PPM1F, PPM1G, PPM1H, PPM1J, PPM1K, PPM1K-DT, PPM1L, PPM1M, PPM1N, PPOX, PPP1CA,
PPP1CB, PPP1CC, PPP1R10, PPP1R11, PPP1R12A, PPP1R12A-AS1, PPP1R12C, PPP1R13B, PPP1R13B-DT, PPP1R13L, PPP1R14B, PPP1R14B-AS1, PPP1R14C, PPP1R15A, PPP1R15B, PPP1R16A, PPP1R16B, PPP1R18, PPP1R1A, PPP1R1B, PPP1R2, PPP1R21, PPP1R35, PPP1R37, PPP1R3B,
PPP1R3D, PPP1R3E, PPP1R3F, PPP1R3G, PPP1R42, PPP1R7, PPP1R8, PPP1R9A, PPP1R9A-AS1, PPP1R9B, PPP2CA, PPP2CB, PPP2R1A, PPP2R2A, PPP2R2C, PPP2R2D, PPP2R3A, PPP2R3B, PPP2R3C, PPP2R5A, PPP2R5B, PPP2R5D, PPP2R5E, PPP3CA, PPP3CA-DT,
PPP3CB, PPP3CB-AS1, PPP3CC, PPP3R1, PPP4C, PPP4R1, PPP4R3A, PPP4R3B, PPP4R3B-DT, PPP4R4, PPP5C, PPP5D1P, PPP6C, PPP6R1, PPP6R2, PPP6R3, PPT1, PPT2, PPT2-EGFL8, PPTC7, PPWD1, PPY, PQBP1, PRADC1, PRAG1,
PRAM1, PRAME, PRAME-AS, PRANCR, PRC1, PRCP, PRDM10, PRDM10-DT, PRDM11, PRDM15, PRDM16, PRDM16-DT, PRDM2, PRDM4, PRDM5, PRDM8, PRDM9, PRDX1, PRDX2, PRDX3, PRDX4, PRDX5, PRDX6, PRELID1P7, PRELID2,
PRELID3A, PRELID3B, PRELID3BP5, PRELP, PREP, PREPL, PREX1, PRF1, PRH1, PRH1-PRR4, PRICKLE2, PRICKLE4, PRIM2, PRIMA1, PRKAA1, PRKAB1, PRKAB1-AS1, PRKAB2, PRKACA, PRKAG2, PRKAR1A, PRKAR1B, PRKAR2A-AS1, PRKAR2B, PRKCB,
PRKCD, PRKCE, PRKCG, PRKCH, PRKCI, PRKCQ, PRKCQ-AS1, PRKCSH, PRKCZ, PRKCZ-DT, PRKD1, PRKD2, PRKD3, PRKD3-DT, PRKDC, PRKG1-AS1, PRKN, PRKRA, PRKRIP1, PRLR, PRM1, PRMT1, PRMT2, PRMT2IP, PRMT3,
PRMT5, PRMT5-DT, PRMT9, PRNP, PRO1804, PROC, PROCA1, PROCR, PRODH2, PROM1, PRORP, PROS1, PROSER1, PROSER2, PROSER2-AS1, PROSER3, PROX1, PROX1-AS1, PROZ, PRPF18, PRPF19, PRPF3, PRPF31, PRPF38A, PRPF38B,
PRPF4, PRPF40A, PRPF40B, PRPF6, PRPF8, PRPH, PRPS1, PRPSAP1, PRPSAP2, PRR11, PRR13, PRR14, PRR14L, PRR15, PRR15L, PRR19, PRR22, PRR3, PRR36, PRR4, PRR5, PRR5-ARHGAP8, PRR7, PRRC1, PRRC2A,
PRRC2B, PRRG1, PRRG2, PRRT1, PRRT2, PRRT3, PRRT3-AS1, PRRX2-AS1, PRSS12, PRSS16, PRSS21, PRSS23, PRSS27, PRSS29P, PRSS30P, PRSS35, PRSS36, PRSS47P, PRSS53, PRSS56, PRTFDC1, PRTG, PRTN3, PRUNE1, PRUNE2,
PRX, PRXL2B, PSAP, PSAPL1, PSAT1, PSCA, PSD, PSD2-AS1, PSD3, PSD4, PSEN2, PSENEN, PSIP1, PSKH1, PSMA1, PSMA2, PSMA2P3, PSMA3, PSMA3-AS1, PSMA4, PSMA5, PSMA6, PSMA7, PSMB1, PSMB10,
PSMB3, PSMB4, PSMB6, PSMB7, PSMB8, PSMB8-AS1, PSMB9, PSMC2, PSMC3, PSMC3IP, PSMC5, PSMC6, PSMD1, PSMD10, PSMD10P3, PSMD11, PSMD13, PSMD14, PSMD14-DT, PSMD2, PSMD3, PSMD4, PSMD5, PSMD8, PSMD9,
PSME1, PSME2, PSME3, PSME3IP1, PSME4, PSMF1, PSMG1, PSMG2, PSMG3, PSMG3-AS1, PSMG4, PSORS1C1, PSPC1, PSPH, PSRC1, PSTK, PSTPIP1, PTAFR, PTBP1, PTBP3, PTCD1, PTCD2, PTCD3, PTCH1, PTCH2,
PTDSS1, PTDSS2, PTEN, PTGDS, PTGER1, PTGER3, PTGER4, PTGES2, PTGES2-DT, PTGES3, PTGES3L, PTGES3L-AARSD1, PTGR2, PTGR3, PTGS1, PTHLH, PTK2, PTK2B, PTK6, PTK7, PTMA, PTMS, PTOV1, PTOV1-AS1, PTP4A1,
PTP4A2, PTP4A3, PTPA, PTPDC1, PTPMT1, PTPN1, PTPN11, PTPN12, PTPN13, PTPN18, PTPN2, PTPN21, PTPN23, PTPN23-DT, PTPN3, PTPN4, PTPN5, PTPN6, PTPN9, PTPRA, PTPRCAP, PTPRD, PTPRE, PTPRF, PTPRG,
PTPRH, PTPRJ, PTPRK, PTPRN, PTPRN2, PTPRS, PTPRU, PTPRZ1, PTRH1, PTRH2, PTRHD1, PTS, PTTG1, PTTG1IP, PUF60, PUM1, PUM2, PUM3, PURA, PURB, PURG, PUS1, PUS10, PUS7, PUS7L,
PUSL1, PVALEF, PVR, PVRIG, PVT1, PWP1, PWWP2A, PWWP3A, PXDC1, PXK, PXMP2, PXMP4, PXN, PXN-AS1, PXT1, PXYLP1, PYCARD, PYCARD-AS1, PYCR1, PYCR2, PYCR3, PYDC1, PYGL, PYGM, PYGO1,
PYGO2, PYM1, PYROXD1, PYROXD2, PYURF, QARS1, QDPR, QKI, QPCT, QPCTL, QPRT, QRFPR, QRICH1, QRICH2, QRSL1, QSER1, QSOX1, QTGAL, QTMAN, QTRT2, R3HCC1, R3HDM1, R3HDM2, R3HDM2-DT, R3HDM4,
R3HDML, R3HDML-AS1, RAB10, RAB11A, RAB11B, RAB11B-AS1, RAB11FIP1, RAB11FIP2, RAB11FIP3, RAB11FIP4, RAB11FIP5, RAB12, RAB13, RAB14, RAB17, RAB17-DT, RAB1A, RAB1B, RAB21, RAB22A, RAB26, RAB27A, RAB28, RAB2A, RAB2B,
RAB30, RAB30-DT, RAB32, RAB33A, RAB33B, RAB33B-AS1, RAB34, RAB35-AS1, RAB36, RAB37, RAB39A, RAB3A, RAB3C, RAB3D, RAB3GAP1, RAB3IL1, RAB3IP, RAB3IP-DT, RAB40B, RAB40C, RAB43, RAB44, RAB4A, RAB4A-AS1, RAB4B,
RAB5A, RAB5B, RAB5C, RAB5IF, RAB6A, RAB7A, RAB8A, RAB8B, RAB9A, RABAC1, RABEP1, RABEP2, RABEPK, RABGAP1, RABGAP1L, RABGAP1L-DT, RABGEF1, RABGEF1P2, RABGGTA, RABGGTB, RABIF, RABL2A, RABL2B, RABL3, RAC1,
RAC2, RAC3, RACGAP1, RACK1, RAD1, RAD17, RAD18, RAD21, RAD21L1, RAD23A, RAD23B, RAD50, RAD51, RAD51-AS1, RAD51AP1, RAD51AP2, RAD51B, RAD51C, RAD51D, RAD52, RAD54B, RAD54L, RAD9A, RAD9B, RADIL,
RAE1, RAET1E, RAET1G, RAET1K, RAF1, RAG1, RAI1, RAI14, RAI2, RALA, RALB, RALBP1, RALGAPA1, RALGAPA1P1, RALGAPA2, RALGAPB, RALGDS, RALGPS1, RALY, RALYL, RAMAC, RAMACL, RAMP1, RAMP2, RAN,
RANBP1, RANBP10, RANBP2, RANBP3, RANBP3-DT, RANBP6, RANBP9, RANGAP1, RANGRF, RAP1A, RAP1GAP, RAP2A, RAP2B, RAP2C, RAPGEF1, RAPGEF3, RAPGEF4, RAPGEF5, RAPGEF6, RAPH1, RARA, RARB, RARG, RARS1, RARS2,
RASA2, RASA3, RASAL1, RASAL2, RASAL2-AS1, RASAL3, RASD1, RASD2, RASGEF1A, RASGEF1B, RASGEF1C, RASGRF1, RASGRP1, RASGRP2, RASGRP3, RASIP1, RASL10B, RASL11B, RASSF1, RASSF1-AS1, RASSF3, RASSF3-AS1, RASSF4, RASSF5, RASSF6,
RASSF7, RASSF8, RASSF8-AS1, RAVER1, RAVER2, RB1CC1, RBAK, RBAK-RBAKDN, RBBP4, RBBP5, RBBP6, RBBP7, RBBP8, RBBP9, RBCK1, RBFA, RBFOX2, RBIS, RBL1, RBL2, RBM10, RBM11, RBM12, RBM12B, RBM12B-DT,
RBM14, RBM14-RBM4, RBM15, RBM15-AS1, RBM15B, RBM17, RBM18, RBM19, RBM20, RBM22, RBM23, RBM24, RBM26, RBM26-AS1, RBM27, RBM27-POU4F3, RBM28, RBM3, RBM33-DT, RBM34, RBM38, RBM39, RBM4, RBM42, RBM45,
RBM47, RBM48, RBM4B, RBM5, RBM6, RBM7, RBM8A, RBMS1, RBMS2, RBMX, RBMXL1, RBP4, RBPJ, RBPJL, RBPMS, RBPMS2, RBSN, RBX1, RC3H1-DT, RC3H2, RCAN1, RCAN2, RCAN2-DT, RCAN3, RCC1,
RCC1L, RCC2, RCC2-AS1, RCCD1, RCE1, RCHY1, RCL1, RCN1, RCN2, RCOR1, RCOR3, RCSD1, RDH10, RDH10-AS1, RDH11, RDH13, RDH14, RDH5, RDUR, RDX, REC8, RECK, RECQL, RECQL4, RECQL5,
REEP2, REEP3, REEP4, REEP5, REEP6, REG4, RELA, RELB, RELCH, RELL1, RELN, RELT, REN, REPIN1, REPS1, REPS2, RER1, RERE, RERG, RESF1, RESP18, REST, RETREG2, RETREG3, RETSAT,
REV1, REV3L, REX1BD, REXO1, REXO2, REXO4, REXO5, RF02164, RFC1, RFC2, RFC3, RFC4, RFC5, RFESD, RFFL, RFK, RFNG, RFPL4B, RFT1, RFTN1, RFWD3, RFX1, RFX2, RFX3, RFX5,
RFX5-AS1, RFXANK, RGL1, RGL2, RGL3, RGMA, RGMB, RGMB-AS1, RGN, RGS10, RGS12, RGS16, RGS19, RGS2, RGS20, RGS22, RGS3, RGS4, RGS5, RGS6, RGS7, RGS8, RGS9, RGS9BP, RHAG,
RHBDD2, RHBDD3, RHBDF1, RHBDF2, RHBDL1, RHCE, RHEB, RHEBL1, RHEX, RHNO1, RHOA, RHOB, RHOBTB1, RHOBTB2, RHOBTB2-AS1, RHOBTB3, RHOC, RHOF, RHOG, RHOH, RHOT1, RHOT2, RHPN1, RHPN1-AS1, RIBC1,
RIBC2, RIC1, RIC8A, RIC8B, RICTOR, RIDA, RIF1, RIGI, RIIAD1, RILP, RILPL1, RILPL2, RIMBP2, RIMKLA, RIMOC1, RIMS1, RIMS2, RIMS3, RIN1, RIN2, RIN3, RING1, RIOK1, RIOK2, RIOK3,
RIOX2, RIPK1, RIPK2, RIPK4, RIPOR1, RIPOR3, RIPOR3-AS1, RIT1, RITA1, RLN1, RLN2, RMC1, RMDN1, RMDN2, RMDN3, RMI1, RMI2, RMND1, RMND5A, RMND5B, RMP24, RMP64, RMRP, RN7SKP112, RN7SKP114,
RN7SKP152, RN7SKP169, RN7SKP175, RN7SKP241, RN7SKP295, RN7SKP59, RN7SKP91, RN7SL1, RN7SL105P, RN7SL12P, RN7SL160P, RN7SL165P, RN7SL166P, RN7SL181P, RN7SL189P, RN7SL2, RN7SL208P, RN7SL241P, RN7SL285P, RN7SL290P, RN7SL3, RN7SL30P, RN7SL322P, RN7SL33P, RN7SL346P,
RN7SL36P, RN7SL371P, RN7SL382P, RN7SL391P, RN7SL392P, RN7SL399P, RN7SL413P, RN7SL417P, RN7SL444P, RN7SL449P, RN7SL454P, RN7SL45P, RN7SL471P, RN7SL493P, RN7SL4P, RN7SL521P, RN7SL525P, RN7SL546P, RN7SL605P, RN7SL619P, RN7SL621P, RN7SL644P, RN7SL649P, RN7SL654P, RN7SL665P,
RN7SL672P, RN7SL685P, RN7SL687P, RN7SL688P, RN7SL693P, RN7SL734P, RN7SL736P, RN7SL740P, RN7SL752P, RN7SL771P, RN7SL774P, RN7SL784P, RN7SL799P, RN7SL802P, RN7SL814P, RN7SL824P, RN7SL827P, RN7SL832P, RN7SL842P, RNA5S11, RNA5SP104, RNA5SP117, RNA5SP146, RNA5SP155, RNA5SP190,
RNA5SP198, RNA5SP206, RNA5SP221, RNA5SP232, RNA5SP245, RNA5SP252, RNA5SP283, RNA5SP305, RNA5SP337, RNA5SP351, RNA5SP375, RNA5SP384, RNA5SP399, RNA5SP40, RNA5SP404, RNA5SP43, RNA5SP433, RNA5SP440, RNA5SP470, RNA5SP477, RNA5SP482, RNA5SP484, RNA5SP66, RNA5SP91, RNASE11,
RNASE4, RNASE9, RNASEH1, RNASEH1-DT, RNASEH2A, RNASEH2B, RNASEH2C, RNASEK, RNASEK-C17orf49, RNASET2, RND1, RND3, RNF10, RNF103, RNF103-CHMP3, RNF11, RNF113A, RNF114, RNF115, RNF121, RNF122, RNF123, RNF125, RNF126, RNF128,
RNF13, RNF130, RNF138, RNF139, RNF139-DT, RNF14, RNF141, RNF144A, RNF144B, RNF145, RNF149, RNF14P4, RNF151, RNF157, RNF157-AS1, RNF166, RNF167, RNF168, RNF169, RNF170, RNF181, RNF182, RNF183, RNF185, RNF187,
RNF19A, RNF19B, RNF20, RNF207, RNF213, RNF213-AS1, RNF214, RNF215, RNF216, RNF216P1, RNF217, RNF220, RNF224, RNF227, RNF24, RNF25, RNF26, RNF31, RNF32, RNF32-DT, RNF34, RNF38, RNF4, RNF40, RNF43,
RNF44, RNF5, RNF6, RNF7, RNFT2, RNGTT, RNLS, RNMT, RNPC3, RNPC3-DT, RNPEP, RNPS1, RNU1-1, RNU1-108P, RNU1-2, RNU1-38P, RNU1-47P, RNU1-52P, RNU1-98P, RNU105C, RNU11, RNU12, RNU2-17P, RNU2-19P, RNU2-2,
RNU2-31P, RNU2-37P, RNU2-4P, RNU2-72P, RNU4-1, RNU4-18P, RNU4-2, RNU4-31P, RNU4-39P, RNU4-60P, RNU4-71P, RNU4-84P, RNU4ATAC18P, RNU4ATAC2P, RNU5A-1, RNU5A-5P, RNU5B-1, RNU5D-1, RNU5D-2P, RNU5E-1, RNU5E-6P, RNU5F-1, RNU6-1, RNU6-1006P, RNU6-1009P,
RNU6-1031P, RNU6-1036P, RNU6-103P, RNU6-1059P, RNU6-1062P, RNU6-1066P, RNU6-1069P, RNU6-1088P, RNU6-1106P, RNU6-1134P, RNU6-113P, RNU6-1154P, RNU6-1161P, RNU6-1241P, RNU6-1243P, RNU6-1245P, RNU6-1271P, RNU6-1276P, RNU6-1299P, RNU6-1309P, RNU6-131P, RNU6-1323P, RNU6-1337P, RNU6-1340P, RNU6-2,
RNU6-225P, RNU6-22P, RNU6-232P, RNU6-244P, RNU6-270P, RNU6-27P, RNU6-285P, RNU6-287P, RNU6-288P, RNU6-294P, RNU6-323P, RNU6-339P, RNU6-33P, RNU6-371P, RNU6-379P, RNU6-384P, RNU6-393P, RNU6-433P, RNU6-466P, RNU6-481P, RNU6-497P, RNU6-504P, RNU6-535P, RNU6-558P, RNU6-560P,
RNU6-563P, RNU6-567P, RNU6-593P, RNU6-59P, RNU6-645P, RNU6-692P, RNU6-7, RNU6-728P, RNU6-777P, RNU6-789P, RNU6-80P, RNU6-822P, RNU6-826P, RNU6-883P, RNU6-9, RNU6-919P, RNU6-92P, RNU6-942P, RNU6-944P, RNU6-94P, RNU6-955P, RNU6-975P, RNU6-987P, RNU6-992P, RNU6ATAC,
RNU6ATAC18P, RNU6ATAC19P, RNU6ATAC38P, RNU7-1, RNU7-11P, RNU7-124P, RNU7-140P, RNU7-148P, RNU7-14P, RNU7-176P, RNU7-181P, RNU7-27P, RNU7-38P, RNU7-90P, RNU7-97P, RNVU1-15, RNVU1-19, RNVU1-2, RNVU1-28, RNVU1-2A, RNY1, RNY1P11, RNY1P6, RNY3P10, RNY4,
RNY4P34, RNY4P36, RNY4P6, RO60, ROBO1, ROBO3, ROCK1P1, ROCK2, ROGDI, ROM1, ROMO1, ROPN1B, ROPN1L, ROR1, ROR2, RORA, RORA-AS1, RORB, RORC, RP1L1, RP2, RP9, RP9P, RPA1, RPA2,
RPA3, RPAIN, RPAP1, RPE, RPEL1, RPF2, RPGRIP1, RPGRIP1L, RPH3A, RPH3AL, RPIA, RPL10, RPL10A, RPL10P12, RPL10P15, RPL12, RPL13, RPL13A, RPL13P5, RPL13P7, RPL14, RPL17, RPL17-C18orf32, RPL18, RPL18A,
RPL18AP4, RPL19, RPL21P117, RPL21P25, RPL21P29, RPL21P42, RPL21P52, RPL21P92, RPL22, RPL22L1, RPL22P19, RPL23, RPL23A, RPL23AP21, RPL23AP5, RPL23AP61, RPL23AP7, RPL23AP79, RPL23AP8, RPL23AP80, RPL23AP82, RPL23AP89, RPL24, RPL26, RPL26L1,
RPL26L1-AS1, RPL27, RPL27A, RPL27P4, RPL27P7, RPL28, RPL29, RPL29P34, RPL30P12, RPL31P24, RPL31P43, RPL32, RPL32P20, RPL32P22, RPL32P27, RPL32P3, RPL34, RPL34-DT, RPL35, RPL35A, RPL35P6, RPL36, RPL36A, RPL36A-HNRNPH2, RPL36AL,
RPL36AP48, RPL37, RPL37A, RPL37A-DT, RPL38, RPL39L, RPL3L, RPL4, RPL41, RPL4P6, RPL5, RPL5P24, RPL5P30, RPL6, RPL7, RPL7A, RPL7AP70, RPL7AP74, RPL7AP79, RPL7L1, RPL7P24, RPL7P28, RPL9, RPL9P28, RPLP0,
RPLP0P2, RPLP1, RPLP2, RPN1, RPN2, RPP14, RPP25L, RPP30, RPP38, RPP38-DT, RPP40, RPPH1, RPPH1-2P, RPRD1A, RPRD2, RPRM, RPS10, RPS10-NUDT3, RPS10P5, RPS11, RPS14, RPS14P6, RPS15, RPS15A, RPS15AP11,
RPS15AP20, RPS15AP30, RPS15AP37, RPS15P9, RPS16, RPS18, RPS18P1, RPS19, RPS19BP1, RPS19P5, RPS2, RPS20P29, RPS20P9, RPS21P7, RPS23, RPS23P10, RPS23P9, RPS24, RPS25P3, RPS26, RPS26P27, RPS27, RPS27A, RPS27L, RPS27P26,
RPS27P30, RPS28, RPS29, RPS29P6, RPS2P1, RPS2P37, RPS2P46, RPS2P57, RPS3, RPS3A, RPS3AP37, RPS3AP7, RPS3P3, RPS3P5, RPS4XP16, RPS4XP19, RPS5, RPS6, RPS6KA1, RPS6KA2, RPS6KA5, RPS6KB1, RPS6KB2, RPS6KC1, RPS6KL1,
RPS7, RPS8, RPS9, RPSA, RPSAP14, RPSAP39, RPSAP52, RPTOR, RPUSD1, RPUSD2, RPUSD3, RRAGA, RRAGB, RRAGC, RRAGC-DT, RRAS, RRAS2, RRBP1, RREB1, RRM1, RRM2, RRM2B, RRN3, RRP1, RRP12,
RRP1B, RRP36, RRP7A, RRP7BP, RRP8, RRP9, RS1, RSAD1, RSAD2, RSBN1, RSBN1L, RSF1, RSL1D1, RSL24D1, RSPH1, RSPH1-DT, RSPH14, RSPH4A, RSPO1, RSPRY1, RSRC1, RSRC2, RSRP1, RSU1, RTBDN,
RTBDN-AS1, RTCA, RTCB, RTEL1, RTEL1-TNFRSF6B, RTF1, RTF2, RTKN, RTKN2, RTL10, RTL5, RTL6, RTN1, RTN2, RTN3, RTN4, RTN4IP1, RTN4R, RTN4RL1, RTN4RL2, RTRAF, RTTN, RUBCN, RUFY1, RUFY2,
RUFY3, RUFY4, RUMY1, RUMY2, RUNDC1, RUNDC3A, RUNDC3B, RUNX2, RUNX3, RUSC1, RUSC1-AS1, RUSC2, RUSF1, RUSF1-DT, RUVBL1, RUVBL1-AS1, RUVBL2, RWDD1, RWDD2A, RWDD2B, RWDD3, RWDD3-DT, RWDD4, RXFP4, RXRA,
RXRB, RXRG, RXYLT1, RYK, RYR1, RYR2, S100A1, S100A10, S100A11, S100A13, S100A14, S100A16, S100A2, S100B, S100PBP, S1PR2, S1PR5, SAC3D1, SACK1A, SACK1D, SACK1G, SACK1H, SACM1L, SACS, SAE1,
SAFB, SAFB2, SAG, SALL1, SALL2, SALL4, SAMD10, SAMD11, SAMD11P1, SAMD12, SAMD14, SAMD3, SAMD4A, SAMD4B, SAMD8, SAMHD1, SAMM50, SAMSN1, SAMSN1-AS1, SAMTOR, SANBR, SAP130, SAP18, SAP30, SAP30-DT,
SAP30BP, SAP30L, SAP30L-AS1, SAPCD2, SAR1A, SAR1B, SARAF, SARM1, SARNP, SARS1, SARS2, SART1, SART3, SASH1, SAT1, SAT1-DT, SAT2, SATB2, SATB2-AS1, SAV1, SAXO1, SAXO3, SAXO4, SAXO5, SAXO6,
SAYSD1, SBDS, SBDSP1, SBF1, SBF2, SBF2-AS1, SBK1, SBNO1, SBNO1-AS1, SBNO2, SBSN, SC5D, SCAANT1, SCAF1, SCAF11, SCAF4, SCAF8, SCAI, SCAMP1, SCAMP1-AS1, SCAMP2, SCAMP3, SCAMP4, SCAMP5, SCAND1,
SCAND3, SCAP, SCAPER, SCARA5, SCARB1, SCARB2, SCARNA16, SCARNA18B, SCARNA21B, SCART1, SCAT1, SCD, SCD5, SCFD1, SCFD2, SCG2, SCG5, SCGB1A1, SCGB2B2, SCHIP1, SCHLAP1, SCIRT, SCLT1, SCLY, SCMH1,
SCMH1-DT, SCML1, SCN1A, SCN1B, SCN2A, SCN3B, SCN4B, SCN8A, SCNN1A, SCNN1D, SCNN1G, SCO1, SCO2, SCOC, SCP2, SCPEP1, SCPPPQ1, SCRIB, SCRN1, SCRN2, SCRN3, SCRT1, SCUBE1, SCYL1, SCYL2,
SCYL3, SDAD1, SDAD1P1, SDC1, SDC2, SDC3, SDC4, SDCBP, SDCBP2, SDCBP2-AS1, SDCCAG8, SDE2, SDF2, SDF2L1, SDF4, SDHAF1, SDHAF2, SDHAF3, SDHAP1, SDHAP2, SDHAP3, SDHAP4, SDHB, SDHC, SDK1,
SDK2, SDR39U1, SDR42E2, SDSL, SEC11A, SEC11C, SEC13, SEC14L1, SEC14L2, SEC14L3, SEC14L5, SEC16A, SEC1P, SEC22A, SEC22B, SEC22C, SEC23A-AS1, SEC23B, SEC23IP, SEC24A, SEC24B, SEC24B-AS1, SEC24C, SEC24D, SEC31A,
SEC31B, SEC61A1, SEC61A2, SEC61B, SEC61G, SEC61G-DT, SEC62, SEC63, SECISBP2, SECISBP2L, SECTM1, SEH1L, SEL1L, SEL1L2, SEL1L3, SELENOF, SELENOH, SELENOI, SELENOK, SELENOM, SELENON, SELENOO, SELENOP, SELENOS, SELENOV,
SELENOW, SELPLG, SEMA3B, SEMA3D, SEMA3F, SEMA3G, SEMA4A, SEMA4B, SEMA4C, SEMA4F, SEMA5B, SEMA6A, SEMA6A-AS1, SEMA6B, SEMA6C, SEMA7A, SENP2, SENP3, SENP5, SENP6, SENP7, SENP8, SEPHS1, SEPHS1P2, SEPHS2,
SEPSECS, SEPTIN1, SEPTIN10, SEPTIN12, SEPTIN2, SEPTIN4-AS1, SEPTIN5, SEPTIN7, SEPTIN7-DT, SEPTIN7P13, SEPTIN7P2, SEPTIN7P9, SEPTIN9, SEPTIN9-DT, SERAC1, SERF2, SERGEF, SERINC1, SERINC2, SERINC3, SERINC4, SERINC5, SERP1, SERP2, SERPINA1,
SERPINA3, SERPINA6, SERPINB1, SERPINB6, SERPINB8, SERPINB8P1, SERPINB9, SERPINC1, SERPIND1, SERPINE2, SERPINF1, SERPINF2, SERPING1, SERPINH1, SERPINI1, SERTAD1, SERTAD2, SERTAD3, SERTAD3-AS1, SESN1, SESN2, SESN3, SET, SETBP1, SETBP1-DT,
SETD1A, SETD1B, SETD2, SETD3, SETD5, SETD6, SETD9, SETDB1, SETDB2, SETMAR, SETX, SEZ6, SEZ6L, SEZ6L2, SF1, SF3A1, SF3A2, SF3A3, SF3B1, SF3B2, SF3B3, SF3B5, SF3B6, SFI1, SFMBT2,
SFPQ, SFR1, SFRP5, SFSWAP, SFT2D1, SFT2D2, SFT2D3, SFTA2, SFTPC, SFXN1, SFXN2, SFXN3, SFXN5, SGCA, SGCE, SGF29, SGK1, SGK2, SGK3, SGMS1, SGMS2, SGO1, SGO2, SGPL1, SGPP1,
SGSH, SGSM1, SGSM2, SGSM3, SH2B1, SH2B2, SH2B3, SH2D2A, SH2D3A, SH2D3C, SH2D5, SH2D6, SH3BGR, SH3BGRL, SH3BGRL2, SH3BGRL3, SH3BP1, SH3BP2, SH3BP4, SH3BP5, SH3BP5L, SH3GL1, SH3GL3, SH3GLB1, SH3GLB2,
SH3KBP1, SH3PXD2A, SH3PXD2B, SH3RF2, SH3TC1, SH3TC2, SH3TC2-DT, SH3YL1, SHANK1, SHARPIN, SHB, SHBG, SHC1, SHC4, SHCBP1, SHCBP1L, SHD, SHF, SHFL, SHISA4, SHISA5, SHISA8, SHISAL1, SHKBP1, SHLD2,
SHLD3, SHMT1, SHOC2, SHOX2, SHPK, SHPRH, SHQ1, SHROOM1, SHROOM2, SHROOM3, SHROOM4, SIAE, SIAH1, SIAH2, SIDT2, SIGIRR, SIGLEC1, SIGLEC14, SIGLEC16, SIGLEC5, SIGLECL1, SIGMAR1, SIK2, SIK3, SIL1,
SIM1, SIN3A, SIN3B, SINHCAF, SIPA1, SIPA1L1, SIPA1L3, SIRAL2, SIRT1, SIRT2, SIRT4, SIRT5, SIRT6, SIRT7, SIVA1, SIX1, SIX2, SIX4, SIX5, SKA2, SKA3, SKAP2, SKIC2, SKIC3, SKIC8,
SKIDA1, SKIL, SKOR1-AS1, SKP1, SKP2, SLAIN1, SLAIN2, SLAMF6, SLBP, SLC10A1, SLC10A3, SLC11A1, SLC11A2, SLC12A2, SLC12A2-DT, SLC12A4, SLC12A5, SLC12A5-AS1, SLC12A6, SLC12A7, SLC12A8, SLC12A9, SLC12A9-AS1, SLC13A2, SLC13A3
